Kidney Medulla Atrophy MP:0011422
Mus musculus, Enrichr library MGI Mammalian Phenotype Level 4 2024

Set type: genes associated with a phenotype
Resource: http://www.informatics.jax.org/

Genes (10):
Ace, Adamts1, Agt, Aprt, Aqp2, Glis2, REN, Slc3a1, Slc4a1, Vamp8
